pioneer neuron
Drosophila melanogaster, FlyBase phenotype annotations (phenotypic class, or the anatomical structure affected)

Neuron that establishes an axonal pathway during development and target, which is then followed by other neurons.

Identifier: FBbt:00005128
Parent terms: is a neuron
Child terms with annotated genes: SP1 neuron (5); segmental nerve pioneer neuron (1)

Genes whose perturbation gives this phenotype (2):
- chinmo (Chronologically inappropriate morphogenesis): chinmo<M33> (somatic clone) PMID:17055440; chinmo<1> (somatic clone) PMID:17055440
- N (Notch): N<l1N-ts1> PMID:21447553

Further genes annotated to more specific terms (6):
- robo1 (roundabout 1)
- mud (mushroom body defect)
- gcm (glial cells missing)
- fra (frazzled)
- elav (embryonic lethal abnormal vision)
- sli (slit)
